# Epilepsies, Myoclonic

Organism: Homo sapiens
Source: Harmonizome dataset HuGE Navigator Gene-Phenotype Associations
Set type: phenotype
Association: gene-phenotype associations by automated GWAS curation
Measurement: genetic association by text-mining

Genes (9):
CACNA1A CACNB4 GABRG2 KCNMB3 PCDH19 SCN1A SCN1B SCN2A SCN2B
